# isoelectric

Organism: Homo sapiens
Source: Harmonizome dataset GeneRIF Biological Term Annotations
Set type: biological term
Association: gene-biological term associations from literature-supported statements describing functions of genes
Measurement: association by literature curation

Genes (14):
- APOA1 (apolipoprotein A1)
- TF (transferrin)
- CP (ceruloplasmin)
- C7 (complement C7)
- C4B (complement C4B (Chido/Rodgers blood group))
- PRNP (prion protein (Kanno blood group))
- CSNK1G1 (casein kinase 1 gamma 1)
- ANAPC16 (anaphase promoting complex subunit 16)
- ORM2 (orosomucoid 2)
- ALB (albumin)
- SERPINA1 (serpin family A member 1)
- C4A (complement C4A (Chido/Rodgers blood group))
- HP (haptoglobin)
- TUB (TUB bipartite transcription factor)
